Disease: prolactinoma
Species: Homo sapiens
Database: Alliance of Genome Resources disease annotations
Description: A pituitary adenoma which secretes PROLACTIN, leading to HYPERPROLACTINEMIA. Clinical manifestations include AMENORRHEA; GALACTORRHEA; IMPOTENCE; HEADACHE; visual disturbances; and CEREBROSPINAL FLUID RHINORRHEA.
Identifier: DOID:5394
Synonyms: lactotroph adenoma; lactotroph adenomas; Macroprolactinoma; macroprolactinomas; Microprolactinoma; microprolactinomas
Parent terms: is a functioning pituitary adenoma
Evidence codes: IEA electronic annotation; IEP expression pattern

Associated genes (8):
- BMP4 (bone morphogenetic protein 4): marker, IEP PMID:12552124 | marker via orthology, IEA based on Bmp4 (Rno)
- CEBPD (CCAAT enhancer binding protein delta): marker, IEP PMID:21980073 | marker via orthology, IEA based on Cebpd (Rno)
- HPGD (15-hydroxyprostaglandin dehydrogenase): marker, IEP PMID:22580984
- MEN1 (menin 1): implicated via orthology, IEA based on Men1 (Mmu)
- MYC (MYC proto-oncogene, bHLH transcription factor): marker via orthology, IEA based on Myc (Rno)
- NPY5R (neuropeptide Y receptor Y5): marker via orthology, IEA based on Npy5r (Rno)
- PRL (prolactin): marker, IEP PMID:12124824; IEP PMID:16029648 | implicated via orthology, IEA based on Prl (Rno)
- PTGS2 (prostaglandin-endoperoxide synthase 2): marker, IEP PMID:22580984
